mir-450
Mus musculus, miEAA, miRBase Family precursor

microRNAs (3):
- mmu-mir-450b
- mmu-mir-450a-2
- mmu-mir-450a-1
